Organism: Caenorhabditis elegans
Source: WormBase development annotations

Genes expressed at this stage: WBPaper00040986 (56):
egl-27, eor-1, saeg-2, glp-1, mab-5, lin-39, nhr-25, nhr-171, F21D5.9, sdz-28, ceh-21, moe-3, elt-6, pal-1, sup-37, lin-26, gadr-1, tps-2, rad-54.L2, pgp-3, cdc-5L, zip-8, pha-4, unc-130, ceh-6,
ama-1, nhr-49, ges-1, rbm-26, cnd-1, dsl-1, elt-1, cep-1, alr-1, attf-4, C50F7.5, ceh-43, ttx-3, mnm-2, ceh-16, tbx-8, madf-10, nfyb-1, myrf-2, dhhc-10, C25D7.10, nhr-23, swsn-7, nhr-69, nhr-68,
lsy-27, ceh-41, die-1, egl-5, fkh-4, R144.3

Life stage: 400 min post first-cleavage Ce
The time period encompassing the 400th minute post first cleavage at 20 Centigrade with respect to Sulston's lineage tree.
Identifier: WBls:0000511
Parent terms: is a occurrent; is a C. elegans life stage occurring during comma embryo; part of comma embryo Ce
